Organism: Homo sapiens
Source: DisGeNET, curated associations
Class: Disease or Syndrome

Associated genes (8):
- CRX (cone-rod homeobox): score 0.30; CTD; 2 papers
- IMPDH1 (inosine monophosphate dehydrogenase 1): score 0.30; CTD; 1 papers
- RPE65 (retinoid isomerohydrolase RPE65): score 0.30; CTD; 3 papers
- LRAT (lecithin retinol acyltransferase): score 0.30; CTD; 1 papers
- CRB1 (crumbs cell polarity complex component 1): score 0.30; CTD; 1 papers
- SPATA7 (spermatogenesis associated 7): score 0.30; CTD; 1 papers
- RPGRIP1 (RPGR interacting protein 1): score 0.30; CTD; 2 papers
- NMNAT1 (nicotinamide nucleotide adenylyltransferase 1): score 0.30; CTD; 4 papers

Disease: Congenital Amaurosis of Retinal Origin
UMLS: C3540662
